GO term: L-valine biosynthetic process
Species: Canis lupus familiaris
Database: Gene Ontology annotations
Description: The chemical reactions and pathways resulting in the formation of valine, 2-amino-3-methylbutanoic acid.
Identifier: GO:0009099
Synonyms: valine anabolism; valine biosynthesis; valine formation; valine synthesis
Parent terms: is a pyruvate family amino acid biosynthetic process; is a branched-chain amino acid biosynthetic process
Aspect: biological process
Evidence codes: IEA electronic annotation

Genes annotated directly (3):
- BCAT1 (branched chain amino acid transaminase 1): involved in, IEA
- BCAT2 (branched chain amino acid transaminase 2): involved in, IEA
- HACL2 (2-hydroxyacyl-CoA lyase 2): involved in, IEA
